Organism: Homo sapiens
Source: Harmonizome dataset TargetScan Predicted Nonconserved microRNA Targets
Set type: microRNA
Association: target gene-microRNA associations predicted using nonconserved miRNA seed sequences
Measurement: association by computational motif search

Genes (528):
LAMTOR5, RNF32, SLC35F6, C8orf44, HMGB1, SLC35F5, FBXL3, DDX43, MMADHC, TMEM61, FLOT1, MAGEE1, LCTL, CATSPERT, DPM1, CHCHD7, ASNS, ZNF879, ERBIN, RBMS2, KRABD5, TGDS, TACSTD2, COL6A5, H2BW2,
GYG1, C1QTNF3, SLC15A4, ZNF546, KIAA1143, WRN, CDC42BPA, TUBE1, SLC35E1, ZNF662, GDF9, MSR1, SLC7A2, ZNF587B, GPD2, ACTR10, B4GALNT4, TTC39A, IL12B, ZNF704, EDRF1, ASTN2, MTRF1, SHCBP1, MATR3,
PKD2, LRIT1, PTGDR2, OCLN, CENPQ, TLR8, GZF1, TANC1, SACS, TNFSF10, VPS41, CCDC186, PLPP4, CXCR4, RNLS, FHIP2A, WDR45B, SCML1, CFLAR, ATP6V1B2, IFIT2, PDCD7, PPM1B, CYP4Z1, NDUFA6,
TRAF5, EFR3A, ZNF142, NFYB, ANKRD44, TRIM37, LMNTD1, ZNF814, KRT86, CNOT6L, TDRKH, UNC93A, POTEM, HS2ST1, SPG21, CCDC43, FGL2, FAM180A, PIK3R5, BORCS7, MAD2L1, IQCH, TPRG1, CYP26A1, CELSR2,
COL16A1, GRSF1, NAGA, ZBED1, LIN28A, PGM5, TMTC1, DTWD1, HTR2A, S100PBP, DCAF17, FPR2, SYNJ2BP, SGCB, ELP1, IRAK4, TBR1, DOCK8, POP1, PDSS2, LSM8, DCAF1, BPNT2, KCNAB1, ZNF460,
EID1, PDE1C, MMP13, SH2D1B, AFG2A, FGF8, TOMM20, TTC4, SLC6A3, SLC17A6, C1QTNF9, SUMO3, WFDC12, ECHDC2, BCAS4, MMP8, PDZD9, RNF24, MBNL3, TMEM183BP, SOX3, EBAG9, STK17A, MSL3, NSMCE3,
PABPC4L, OARD1, DLAT, GNAI3, C1orf115, SYT15, SLC25A21, IQSEC3, ODF2L, CHST11, APMAP, KLF5, APAF1, SAXO6, GNA13, VPREB1, COL10A1, TRIO, NPAT, MED21, SLC16A1, WWP2, FAM241A, C18orf32, CAMLG,
TOR1AIP2, ABCC5, LYZ, PLS3, DUSP18, CBLL1, KIF20B, ESS2, ZNF567, PICALM, SERAC1, INSL4, RADX, CEACAM19, POLR3G, IAPP, GPR180, DDX20, THAP12, CEP20, PHKA2, ASB13, FOXL2NB, PRMT2, RAB2B,
ST6GALNAC1, KLRG1, SLC15A5, SLFN11, ALKBH1, SLFN13, ARHGEF12, IKZF5, BUB3, DRD1, ENTPD3, ATP2C1, CEBPZ, C19orf25, RPL17-C18orf32, CLDN11, HUS1, RBMX, TLK1, TMTC2, PRLR, RAB6D, SRPK1, EIF1AY, BNC2,
PXYLP1, STMN1, IFT70B, RBM12, ZNF10, GAB3, UBOX5, ENPP1, TMEM50B, HTR2C, LPAR4, ECM2, TRIM22, TMEM183A, ZNRF2, ENPP2, CFAP43, JAK2, IGF2BP1, MAGEB3, CSNK1G3, PPP3R2, SLC37A3, RANBP6, TMEM165,
CXCL5, GTF3C6, FAM174A, TMEM60, BRD2, FBXO30, PLEKHA8, SPOCD1, PCDHB14, PEX5, LDLR, TMEM74, MPRIP, SNAP29, RBM34, GRAMD2B, RAB11A, TASOR2, CFAP65, ZC2HC1A, CNTNAP4, NPR3, GPR173, EFEMP1, HMMR,
WDR25, COX14, ASF1B, CHRNA1, MAGEA9, CD83, APBB2, SRGN, ZMAT4, CMPK1, MAGEA9B, PTGES3, SLC39A6, TMEM237, RALGAPA2, SLC16A9, PDE4B, ICOSLG, MCM3, BEND2, MAGEB4, CTNNB1, L3MBTL3, ZBTB2, ELF2,
COL3A1, TENT5A, HOXD3, GIPC1, SGO2, USP22, ERCC8, FAM169A, PEG10, PLK1, DLX5, VAPB, PRKD3, FLNB, ANK3, NSD3, ANP32B, MRPL47, PDPN, HMGCS1, CRYZL1, OSBPL1A, UBAC2, NKAPD1, ALG13,
PRPF18, SNRNP40, RAD23B, BAMBI, NUP133, NCAM2, MAGEA4, RSBN1, TYRO3, PTGS2, GART, NHLRC2, C7orf57, RNASE11, DEPDC4, STAMBPL1, MGME1, SLC35F1, UGT2A3, C8orf82, PTPRJ, TMEM108, PRSS16, DEK, TIMCC,
PCBP1, ZNF611, P4HA1, SIKE1, DPY19L4, HBS1L, CX3CR1, FNBP1L, CC2D2B, COL14A1, GCC1, CACNA1C, KCNJ2, TBX22, NSUN6, OXNAD1, RIPOR3, HSPA1A, TBC1D25, SLC4A10, NUDT4, ZNF174, KLF10, SCO1, SARNP,
CNTN4, TMEM107, GPRIN3, RAP1B, PFDN4, DNAJC6, PLA2G12A, NKRF, DUSP19, NCK1, ERCC6L2, MTPAP, LIFR, FAM222B, RPE, COMMD3-BMI1, ASPN, SPIRE1, OPN1MW, ECHDC1, CA12, ILF2, BMI1, ECT2, ZNF180,
TMEM41B, YPEL5, EMP1, SPTSSA, ZSCAN23, ZNF708, LRP1B, ITPR1, C11orf24, ARID1B, EPG5, PCGF6, DSC3, YPEL1, FNDC1, SERPINE2, CAPN7, VWA5A, OTOGL, RBM11, SCIN, MAP3K21, MRPL57, MAP9, NIPSNAP3B,
TYR, SNX18, ZNF419, STAG1, ZNF483, ARL6IP1, HS6ST2, PCMTD1, BCAP29, ZFYVE28, CYSTM1, TMPRSS11F, FUT5, GXYLT1, TAS2R20, SETBP1, CT45A2, KY, TSR2, CT45A1, RAB33B, FAM90A7, ASXL2, YIPF7, PALLD,
CT45A5, DOCK2, PLCD4, PPIC, CT45A3, LINC01205, PIP5K1B, PSG9, CT45A6, KGD4, DYNC1I1, PCDHGA11, RPL36A, SNX11, OR9Q1, FNIP2, ARL10, RBSN, ZC3H11A, LRRC31, RBX1, INIP, IQCJ, MAGEC1, EIF4EBP2,
ATXN3, TRAF3, SOCS4, ADGRF5, COG6, CENPA, LAIR1, ORMDL2, HDAC2, CKB, CALCB, B3GLCT, ERO1B, CIPC, BUB1B, HSD3B2, CADM1, RMI2, SRSF2, OIP5, SLC39A3, NBEAL1, SIGLEC9, PLPP2, MID1,
TGFB3, NRAS, AKAIN1, MYO10, SRD5A1, SEC61B, METTL21A, MIER2, GNA14, DYNC1LI1, OCRL, IMMP2L, UNG, CXorf38, CAMK2D, GKN2, BDH2, ROCK1, BIRC5, SLC5A9, C10orf90, TRO, FOXC1, DDX10, ISX,
GTF2H5, ASAH1, SRP54

Gene set: hsa-miR-3120-3p
Link: http://www.targetscan.org/cgi-bin/targetscan/vert_70/targetscan.cgi?mirg=hsa-miR-3120-3p
